microRNA set: regulation of DNA helicase activity (GO:1905774)
Species: Homo sapiens
Database: miEAA, GO Annotations indirect mature

microRNAs (25):
hsa-miR-329-3p hsa-miR-33a-3p hsa-miR-6867-5p hsa-miR-3164 hsa-miR-134-5p hsa-miR-4999-3p hsa-miR-223-5p hsa-miR-6820-3p hsa-miR-4762-5p hsa-miR-3118 hsa-miR-1277-5p hsa-miR-8066 hsa-miR-8068 hsa-miR-8485 hsa-miR-6835-3p hsa-miR-5011-5p hsa-miR-190a-3p hsa-miR-362-3p hsa-miR-410-3p hsa-miR-548e-5p hsa-miR-511-3p hsa-miR-3149 hsa-miR-4501 hsa-miR-3941 hsa-miR-603
